Gene class: Exocytosis
Species: Homo sapiens
Database: Human Protein Atlas

Genes (68):
ARHGAP44, BAIAP3, BRSK2, CADPS, CADPS2, CPLANE2, CPLX1, CPLX2, CPLX3, CPLX4, DOC2A, EXOC1, EXOC2, EXOC3, EXOC3L1, EXOC4, EXOC5, EXOC6, EXOC6B, EXOC7, EXOC8, HAP1, HCK, ITSN1, KCNB1,
LGI3, LIN7A, LIN7B, LIN7C, LLGL1, LLGL2, MIA3, MICAL3, NKD2, PAK1, PIK3C2A, PIP5K1C, RAB27A, RAB3A, RAB3D, RALA, RAPGEF4, RIMS1, RIMS3, RIMS4, RPH3AL, SCAMP5, SCRN1, SNAPIN, SNX19,
SRCIN1, STX1A, STXBP2, STXBP5, STXBP5L, SYCN, SYT10, SYT7, SYTL1, SYTL2, TMEM63B, TRIM72, TXLNA, UNC13A, UNC13B, UNC13C, UNC13D, VAMP7
